Organism: Homo sapiens
Source: Harmonizome dataset GO Cellular Component Annotations 2023
Set type: cellular component
Association: gene-cellular component associations from curated gene annotations
Measurement: association by literature curation

Genes (2):
PROM1, PROM2

Set: prominosome
An extracellular membrane-bounded vesicle that contains prominin proteins (in mouse Prom1/CD33 or Prom2) and are found in body fluids including ventricular fluid, saliva, urine and seminal fluid. In the ventricular fluid of the developing mouse brain two major classes of these particles have been observed (P2 particles of 500-1000 nm and P4 particles of 50-80 nm) which likely originate from microvilli, primary cilia and/or the midbody of neuroepithelial cells. The physiological role is not known. (Gene Ontology, GO_0071914)
Link: http://amigo.geneontology.org/amigo/term/GO:0071914
